Organism: Drosophila melanogaster
Source: Alliance of Genome Resources curated wild-type expression

Genes expressed here (6):
- ninaE (neither inactivation nor afterpotential E): (pharate adult stage P15(i), immunohistochemistry) PMID:23352167; (pharate adult stage P12(i), immunohistochemistry) PMID:23352167; 11 more
- Nrx-1 (Neurexin 1): (adult stage, immunohistochemistry) PMID:23352167
- Rab11 (Rab11): (adult stage, immunohistochemistry) PMID:16172984
- Rh6 (Rhodopsin 6): (adult stage, immunohistochemistry) PMID:10441750
- rtp (retinophilin): (adult stage, immunohistochemistry) PMID:20739554; (adult stage, in situ reporter) PMID:20107052
- trp (transient receptor potential): (adult stage, immunohistochemistry) PMID:23352167

Further genes annotated to more specific terms (3):
- Wnt4 (Wnt oncogene analog 4)
- fra (frazzled)
- crb (crumbs)

Structure: rhabdomere of eye photoreceptor cell
Any rhabdomere (FBbt:00004212) that is part of some eye photoreceptor cell (FBbt:00006009).
Identifier: FBbt:00007455
Parent terms: is a rhabdomere; part of eye photoreceptor cell
Child terms with annotated genes: rhabdomere R1 (1); rhabdomere R2 (2); rhabdomere R3 (1); rhabdomere R4 (2); rhabdomere R5 (2); rhabdomere R6 (1); rhabdomere R7 (2); rhabdomere R8 (3)
